# mitochondrial intermembrane space

Organism: Homo sapiens
Source: miEAA, miRPathDB GO Cellular component mature

microRNAs (2):
hsa-miR-30a-5p hsa-miR-378a-3p
